autosomal dominant progressive external ophthalmoplegia 1
Drosophila melanogaster, Alliance of Genome Resources disease annotations

A chronic progressive external ophthalmoplegia that has material basis in heterozygous mutation in the POLG gene on chromosome 15q26.1.

Identifier: DOID:0111521
Synonyms: PEOA1; progressive external ophthalmoplegia with mitochondrial DNA deletions, autosomal dominant, 1
Parent terms: is a autosomal dominant disease; is a chronic progressive external ophthalmoplegia
Evidence codes: IEA electronic annotation

Associated genes (1):
- PolG1 (DNA polymerase gamma subunit 1): implicated via orthology, IEA based on POLG (Hsa)
